# DNA clamp loader activity

Organism: Schizosaccharomyces pombe
Source: Gene Ontology annotations
Aspect: molecular function
Evidence codes: IBA biological aspect of ancestor; IEA electronic annotation; IMP mutant phenotype; ISO sequence orthology; NAS non-traceable author statement

Facilitating the opening of the ring structure of the PCNA complex, or any of the related sliding clamp complexes, and their closing around the DNA duplex, driven by ATP hydrolysis.

Genes annotated directly (6):
- rfc1 (DNA replication factor C complex subunit Rfc1): contributes to, ISO | enables, IEA
- rad17 (RFC-like checkpoint protein Rad17): contributes to, ISO | enables, IEA
- dcc1 (Ctf18 RFC-like complex subunit Dcc1): contributes to, ISO
- ctf18 (Ctf18 RFC-like complex subunit Ctf18): contributes to, ISO
- elg1 (DNA replication factor C complex subunit Elg1): enables, IMP (part of replication fork processing) PMID:31149897
- ctf8 (DNA replication factor C complex subunit Ctf8): contributes to, ISO

Genes annotated directly: contributes to, IBA (4):
- rfc2 (DNA replication factor C complex subunit Rfc2)
- rfc3 (DNA replication factor C complex subunit Rfc3)
- rfc4 (DNA replication factor C complex subunit Rfc4)
- rfc5 (DNA replication factor C complex subunit Rfc5)

Complexes and other annotated entities (4):
- DNA replication factor C complex, rad17 variant: enables, NAS PMID:20505337
- DNA replication factor C complex, ctf18 variant: enables, NAS PMID:20505337
- DNA replication factor C complex, elg1 variant: enables, NAS PMID:16040599
- DNA replication factor C complex, RFC1 variant: enables, NAS PMID:15952889

Identifier: GO:0003689
Synonyms: DNA clamp loading ATPase activity
Parent terms: is a ATP-dependent activity, acting on DNA
